NPY4R (Homo sapiens): relations recorded in MSigDB transcription factor motif sets

NPY4R has its expression controlled by FOXA1; FOXO4.